Organism: Homo sapiens
Source: miEAA, GO Annotations indirect mature

microRNAs (96):
- hsa-miR-6758-5p
- hsa-miR-6848-5p
- hsa-miR-8070
- hsa-miR-3670
- hsa-miR-9-5p
- hsa-miR-5682
- hsa-miR-7-1-3p
- hsa-miR-6780b-3p
- hsa-miR-4685-3p
- hsa-miR-29a-3p
- hsa-miR-6846-5p
- hsa-miR-5688
- hsa-miR-4516
- hsa-miR-6770-5p
- hsa-miR-6760-5p
- hsa-miR-106b-5p
- hsa-let-7a-5p
- hsa-miR-4670-3p
- hsa-miR-521
- hsa-miR-4716-5p
- hsa-miR-324-5p
- hsa-miR-342-3p
- hsa-miR-875-3p
- hsa-miR-192-5p
- hsa-miR-6856-5p
- hsa-miR-769-3p
- hsa-miR-3912-3p
- hsa-miR-660-3p
- hsa-miR-495-3p
- hsa-miR-4433a-3p
- hsa-miR-7159-5p
- hsa-miR-498-5p
- hsa-miR-188-3p
- hsa-miR-29b-3p
- hsa-miR-6808-3p
- hsa-miR-4533
- hsa-miR-4287
- hsa-miR-100-5p
- hsa-miR-4279
- hsa-miR-623
- hsa-miR-140-3p
- hsa-miR-3185
- hsa-miR-98-5p
- hsa-miR-1299
- hsa-miR-3202
- hsa-miR-4272
- hsa-miR-486-3p
- hsa-miR-1-3p
- hsa-miR-99a-5p
- hsa-miR-4693-5p
- hsa-miR-3179
- hsa-miR-7-2-3p
- hsa-miR-5193
- hsa-miR-4773
- hsa-miR-6128
- hsa-miR-589-3p
- hsa-miR-21-5p
- hsa-miR-16-5p
- hsa-miR-505-3p
- hsa-miR-18a-3p
- hsa-miR-92a-2-5p
- hsa-miR-892a
- hsa-miR-186-5p
- hsa-miR-423-5p
- hsa-miR-758-3p
- hsa-miR-335-5p
- hsa-miR-4434
- hsa-miR-4709-5p
- hsa-miR-562
- hsa-miR-6749-3p
- hsa-miR-4504
- hsa-miR-193b-3p
- hsa-miR-4268
- hsa-miR-3151-5p
- hsa-miR-1305
- hsa-miR-335-3p
- hsa-miR-4318
- hsa-miR-767-5p
- hsa-miR-532-3p
- hsa-miR-4780
- hsa-miR-421
- hsa-let-7b-5p
- hsa-miR-5703
- hsa-miR-637
- hsa-miR-181d-5p
- hsa-miR-92a-3p
- hsa-miR-215-5p
- hsa-miR-125a-5p
- hsa-miR-218-5p
- hsa-miR-4768-3p
- hsa-miR-124-3p
- hsa-miR-377-3p
- hsa-miR-542-3p
- hsa-miR-6871-3p
- hsa-miR-29c-3p
- hsa-miR-6805-5p

microRNA set: basement membrane organization (GO:0071711)
